skeletal tissue
Danio rerio, Alliance of Genome Resources curated wild-type expression

Connective tissue that functions in mechanical and structural support.

Identifier: ZFA:0005619
Parent terms: is a portion of connective tissue; part of skeletal system
Child terms with annotated genes: bone tissue (56); cartilage tissue (5); cartilaginous projection (8)
Aspect: zebrafish anatomy

Genes expressed here (5):
- kazald3 (Kazal-type serine peptidase inhibitor domain 3): (Adult, RNA-seq) PMID:41782814
- pappab (pregnancy-associated plasma protein A, pappalysin 1b): (Adult, RT-PCR) PMID:23430244
- sod3b (superoxide dismutase 3, extracellular b): (Adult, RT-PCR) PMID:33476796
- tmem38a (transmembrane protein 38A): (Adult, RT-PCR) PMID:36755921
- tmem38b (transmembrane protein 38B): (Adult, RT-PCR) PMID:36755921

Further genes annotated to more specific terms (68):
- il34 (interleukin 34)
- dpt (dermatopontin)
- fgfr3 (fibroblast growth factor receptor 3)
- sptan1 (spectrin alpha, non-erythrocytic 1)
- pth3r (parathyroid hormone 3 receptor)
- col2a1a (collagen, type II, alpha 1a)
- chd2 (chromodomain helicase DNA binding protein 2)
- runx2b (RUNX family transcription factor 2b)
- sik1 (salt-inducible kinase 1)
- nfatc1 (nuclear factor of activated T cells 1)
- stxbp1b (syntaxin binding protein 1b)
- il22 (interleukin 22)
- traf6 (TNF receptor-associated factor 6)
- col27a1a (collagen, type XXVII, alpha 1a)
- dlx3b (distal-less homeobox 3b)
- gdf6a (growth differentiation factor 6a)
- pth1r (parathyroid hormone 1 receptor)
- prrx1a (paired related homeobox 1a)
- slc2a1b (solute carrier family 2 member 1b)
- s100t (S100 calcium binding protein T)
- pth2ra (parathyroid hormone 2 receptor a)
- gh1 (growth hormone 1)
- sox9b (SRY-box transcription factor 9b)
- igf1 (insulin like growth factor 1)
- col1a1b (collagen, type I, alpha 1b)
- ctsk (cathepsin K)
- runx2a (RUNX family transcription factor 2a)
- pafah1b1b (platelet-activating factor acetylhydrolase 1b, regulatory subunit 1b)
- col10a1a (collagen, type X, alpha 1a)
- tgfb2 (transforming growth factor, beta 2)
- dlx4a (distal-less homeobox 4a)
- dlx2b (distal-less homeobox 2b)
- dlx5a (distal-less homeobox 5a)
- gnao1a (G protein subunit alpha o1a)
- dlx2a (distal-less homeobox 2a)
- ctslb (cathepsin Lb)
- col15a1b (collagen, type XV, alpha 1b)
- stat3 (signal transducer and activator of transcription 3 (acute-phase response factor))
- col9a2 (collagen type IX alpha 2 chain)
- col9a1b (collagen, type IX, alpha 1b)
- col1a2 (collagen, type I, alpha 2)
- scn8ab (sodium channel, voltage gated, type VIII, alpha subunit b)
- dlx4b (distal-less homeobox 4b)
- col8a1b (collagen, type VIII, alpha 1b)
- asah1b (N-acylsphingosine amidohydrolase 1b)
- il26 (interleukin 26)
- col27a1b (collagen, type XXVII, alpha 1b)
- il6 (interleukin 6 (interferon, beta 2))
- col8a2 (collagen, type VIII, alpha 2)
- hnrnpub (heterogeneous nuclear ribonucleoprotein Ub)
- foxr1 (forkhead box R1)
- bmp8a (bone morphogenetic protein 8a)
- il1b (interleukin 1, beta)
- mmp9 (matrix metallopeptidase 9)
- il4 (interleukin 4)
- il11b (interleukin 11b)
- eef1a2 (eukaryotic translation elongation factor 1 alpha 2)
- dlx6a (distal-less homeobox 6a)
- pappa2 (pappalysin 2)
- col1a1a (collagen, type I, alpha 1a)
- pomca (proopiomelanocortin a)
- col2a1b (collagen, type II, alpha 1b)
- col9a1a (collagen, type IX, alpha 1a)
- pafah1b1a (platelet-activating factor acetylhydrolase 1b, regulatory subunit 1a)
- dlx1a (distal-less homeobox 1a)
- il11a (interleukin 11a)
- aldh7a1 (aldehyde dehydrogenase 7 family, member A1)
- tgfb3 (transforming growth factor, beta 3)
